# anterior dorsocentral bristle

Organism: Drosophila melanogaster
Source: Alliance of Genome Resources curated wild-type expression

Anterior-most of the two dorsocentral bristles.

Genes expressed here (1):
- ac (achaete): (third instar larval stage, in situ reporter) PMID:21478632

Identifier: FBbt:00004307
Synonyms: aDC
Parent terms: is a dorsocentral bristle
